Compound: CARBOPLATIN
Species: Homo sapiens
Database: DGIdb

Targets (88):
- FNTB (farnesyltransferase, CAAX box, subunit beta): PharmGKB
- HSD17B10 (hydroxysteroid 17-beta dehydrogenase 10): DTC
- XRCC1 (X-ray repair cross complementing 1): CIViC, PharmGKB
- POLK (DNA polymerase kappa): DTC
- APEX1 (apurinic/apyrimidinic endodeoxyribonuclease 1): DTC
- TRIM5 (tripartite motif containing 5): PharmGKB
- MAPT (microtubule associated protein tau): DTC
- MSH6 (mutS homolog 6): JAX-CKB
- GSTT1 (glutathione S-transferase theta 1): PharmGKB
- SLCO1B3 (solute carrier organic anion transporter family member 1B3): PharmGKB
- MLH1 (mutL homolog 1): JAX-CKB
- SERPINA5 (serpin family A member 5): PharmGKB
- CDKN1A (cyclin dependent kinase inhibitor 1A): NCI
- SLC19A1 (solute carrier family 19 member 1): PharmGKB
- MUCL3 (mucin like 3): PharmGKB
- PSORS1C1 (psoriasis susceptibility 1 candidate 1): PharmGKB
- ASS1 (argininosuccinate synthase 1): CIViC
- EGFR (epidermal growth factor receptor): CIViC, PharmGKB
- TP73 (tumor protein p73): NCI
- KRAS (KRas proto-oncogene, GTPase): CIViC
- ERBB2 (erb-b2 receptor tyrosine kinase 2): CIViC, PharmGKB
- LIG3 (DNA ligase 3): PharmGKB
- ALDH3A1 (aldehyde dehydrogenase 3 family member A1): PharmGKB
- HLA-C (major histocompatibility complex, class I, C): PharmGKB
- KEAP1 (kelch like ECH associated protein 1): JAX-CKB
- PRRC2A (proline rich coiled-coil 2A): PharmGKB
- PTEN (phosphatase and tensin homolog): CIViC, JAX-CKB, PharmGKB
- NRG1 (neuregulin 1): CIViC
- CYP3A5 (cytochrome P450 family 3 subfamily A member 5): PharmGKB
- ADAMTSL4-AS1 (ADAMTSL4 antisense RNA 1): NCI
- BRCA2 (BRCA2 DNA repair associated): CIViC
- MAD1L1 (mitotic arrest deficient 1 like 1): PharmGKB
- NR1I2 (nuclear receptor subfamily 1 group I member 2): PharmGKB
- GSR (glutathione-disulfide reductase): PharmGKB
- VEGFA (vascular endothelial growth factor A): PharmGKB
- GCLC (glutamate-cysteine ligase catalytic subunit): NCI
- MAP3K1 (mitogen-activated protein kinase kinase kinase 1): PharmGKB
- ALK (ALK receptor tyrosine kinase): JAX-CKB
- ETS2 (ETS proto-oncogene 2, transcription factor): PharmGKB
- USP1 (ubiquitin specific peptidase 1): DTC
- SERPINC1 (serpin family C member 1): PharmGKB
- DSCAM (DS cell adhesion molecule): PharmGKB
- EIF4E2 (eukaryotic translation initiation factor 4E family member 2): PharmGKB
- CDSN (corneodesmosin): PharmGKB
- MSH5 (mutS homolog 5): PharmGKB
- GPX5 (glutathione peroxidase 5): PharmGKB
- CD274 (CD274 molecule): JAX-CKB
- RRM1 (ribonucleotide reductase catalytic subunit M1): CIViC
- MTHFR (methylenetetrahydrofolate reductase): PharmGKB
- NRG3 (neuregulin 3): PharmGKB
- GSTP1 (glutathione S-transferase pi 1): CIViC, NCI, PharmGKB
- NRAS (NRAS proto-oncogene, GTPase): PharmGKB
- KAT2A (lysine acetyltransferase 2A): DTC
- SLC31A1 (solute carrier family 31 member 1): PharmGKB
- NF2 (NF2, moesin-ezrin-radixin like (MERLIN) tumor suppressor): CIViC
- TP53 (tumor protein p53): CIViC, JAX-CKB
- ERBB3 (erb-b2 receptor tyrosine kinase 3): PharmGKB
- SCN10A (sodium voltage-gated channel alpha subunit 10): PharmGKB
- TIGD1 (tigger transposable element derived 1): PharmGKB
- FGFR1 (fibroblast growth factor receptor 1): JAX-CKB
- OR4D6 (olfactory receptor family 4 subfamily D member 6): PharmGKB
- PMS2 (PMS1 homolog 2, mismatch repair system component): JAX-CKB
- ROS1 (ROS proto-oncogene 1, receptor tyrosine kinase): JAX-CKB
- BRCA1 (BRCA1 DNA repair associated): CIViC, ClearityFoundationBiomarkers
- MSH2 (mutS homolog 2): JAX-CKB
- ERCC2 (ERCC excision repair 2, TFIIH core complex helicase subunit): CIViC
- HCP5 (HLA complex P5): PharmGKB
- BCL2 (BCL2 apoptosis regulator): ClearityFoundationBiomarkers
- ATAT1 (alpha tubulin acetyltransferase 1): PharmGKB
- DDX53 (DEAD-box helicase 53): PharmGKB
- RAF1 (Raf-1 proto-oncogene, serine/threonine kinase): PharmGKB
- C6orf15 (chromosome 6 open reading frame 15): PharmGKB
- XYLT2 (xylosyltransferase 2): PharmGKB
- DOCK8 (dedicator of cytokinesis 8): PharmGKB
- ERCC1 (ERCC excision repair 1, endonuclease non-catalytic subunit): CIViC
- VDR (vitamin D receptor): DTC
- PIK3CA (phosphatidylinositol-4,5-bisphosphate 3-kinase catalytic subunit alpha): JAX-CKB, NCI, PharmGKB
- RNF8 (ring finger protein 8): PharmGKB
- UGT1A1 (UDP glucuronosyltransferase family 1 member A1): PharmGKB
- ATP7B (ATPase copper transporting beta): NCI, PharmGKB
- TNF (tumor necrosis factor): PharmGKB
- BIRC5 (baculoviral IAP repeat containing 5): NCI
- ALDH1A1 (aldehyde dehydrogenase 1 family member A1): PharmGKB
- PPP1R18 (protein phosphatase 1 regulatory subunit 18): PharmGKB
- ATP7A (ATPase copper transporting alpha): NCI
- CDK2 (cyclin dependent kinase 2): CIViC
- ABCB1 (ATP binding cassette subfamily B member 1): NCI
- ACSS2 (acyl-CoA synthetase short chain family member 2): PharmGKB
